Organism: Rattus norvegicus
Source: NCI-Nature Pathway Interaction Database, Enrichment Map gene sets
Note: members projected from human orthologs

Genes (66):
Adam17, Akt1, Apaf1, Aph1b, App, Arhgdia, Bad, Bcl2l11, Bdnf, Bex1, Bex3, Birc2, Birc3, Casp3, Casp6, Casp9, Chuk, Cycs, Diablo, E2f1, Furin, Ikbkb, Ikbkg, Irak1, Lingo1,
Mag, Maged1, Mageh1, Mapk10, Mapk8, Mapk9, Mmp3, Mmp7, Myd88, Ncstn, Ndn, Ngf, Ngfr, Nsmce3, Ntf3, Ntf4, Ntrk1, Omg, Pik3r1, Plg, Prdm4, Prkacb, Prkci, Prkcz, Psen1,
Psenen, Rac1, Rhoa, Rhob, Rhoc, Ripk2, Rtn4, Shc1, Smpd2, Sort1, Sqstm1, Tp53, Traf6, Xiap, Ywhae, Zfp110

Pathway: p75(NTR)-mediated signaling
